# Mknk1

Organism: Mus musculus
Source: miEAA, NPInter mature

microRNAs (5):
- mmu-miR-708-5p
- mmu-miR-142a-3p
- mmu-miR-330-5p
- mmu-miR-28a-5p
- mmu-miR-615-3p
